microRNA set: endochondral bone growth (GO:0003416)
Species: Homo sapiens
Database: miEAA, GO Annotations indirect mature

microRNAs (131):
- hsa-miR-633
- hsa-miR-4474-5p
- hsa-miR-548x-5p
- hsa-miR-3928-3p
- hsa-miR-519b-3p
- hsa-miR-6512-3p
- hsa-miR-943
- hsa-miR-26b-5p
- hsa-miR-6792-3p
- hsa-miR-766-3p
- hsa-miR-8066
- hsa-miR-6857-3p
- hsa-miR-8089
- hsa-miR-3175
- hsa-miR-4764-5p
- hsa-miR-5189-5p
- hsa-miR-152-3p
- hsa-miR-6720-5p
- hsa-miR-4732-3p
- hsa-miR-548g-5p
- hsa-miR-2053
- hsa-miR-302b-3p
- hsa-miR-4537
- hsa-miR-7976
- hsa-miR-520f-5p
- hsa-miR-3152-3p
- hsa-miR-339-5p
- hsa-miR-4439
- hsa-miR-548a-3p
- hsa-miR-3609
- hsa-miR-302e
- hsa-miR-425-5p
- hsa-miR-548g-3p
- hsa-miR-6893-5p
- hsa-miR-3190-5p
- hsa-miR-520d-3p
- hsa-miR-548f-5p
- hsa-miR-520e-3p
- hsa-miR-6860
- hsa-miR-335-5p
- hsa-miR-7703
- hsa-miR-873-5p
- hsa-miR-6883-3p
- hsa-miR-3125
- hsa-miR-3119
- hsa-miR-548az-3p
- hsa-miR-302a-3p
- hsa-miR-4691-5p
- hsa-miR-6808-5p
- hsa-miR-520b-3p
- hsa-miR-548ar-3p
- hsa-miR-5582-3p
- hsa-miR-548f-3p
- hsa-miR-4704-3p
- hsa-miR-3136-5p
- hsa-miR-4667-5p
- hsa-miR-1827
- hsa-miR-6756-3p
- hsa-miR-6873-3p
- hsa-miR-8064
- hsa-miR-4649-3p
- hsa-miR-24-3p
- hsa-miR-548t-5p
- hsa-miR-665
- hsa-miR-612
- hsa-miR-4793-3p
- hsa-miR-6855-3p
- hsa-miR-4768-3p
- hsa-miR-548aj-5p
- hsa-miR-99a-5p
- hsa-miR-3150a-3p
- hsa-miR-3916
- hsa-miR-100-5p
- hsa-miR-520a-3p
- hsa-miR-939-3p
- hsa-miR-4478
- hsa-miR-6895-3p
- hsa-miR-6859-5p
- hsa-miR-4700-5p
- hsa-miR-4687-5p
- hsa-miR-455-3p
- hsa-miR-519a-3p
- hsa-miR-661
- hsa-miR-2278
- hsa-miR-6825-5p
- hsa-miR-8485
- hsa-miR-6749-3p
- hsa-miR-4433a-3p
- hsa-miR-508-5p
- hsa-miR-6884-5p
- hsa-miR-618
- hsa-miR-21-5p
- hsa-miR-548e-3p
- hsa-miR-454-5p
- hsa-miR-129-1-3p
- hsa-miR-1285-3p
- hsa-miR-569
- hsa-miR-6849-3p
- hsa-miR-506-5p
- hsa-miR-7160-5p
- hsa-miR-302d-3p
- hsa-miR-548az-5p
- hsa-miR-6763-5p
- hsa-miR-6779-3p
- hsa-miR-6796-3p
- hsa-miR-4435
- hsa-miR-892c-5p
- hsa-miR-485-5p
- hsa-miR-6826-3p
- hsa-miR-3187-5p
- hsa-miR-129-2-3p
- hsa-miR-7110-3p
- hsa-miR-939-5p
- hsa-miR-4637
- hsa-miR-1183
- hsa-miR-4252
- hsa-miR-1343-5p
- hsa-miR-5189-3p
- hsa-miR-520c-3p
- hsa-miR-940
- hsa-miR-302a-5p
- hsa-miR-645
- hsa-miR-6817-3p
- hsa-miR-3929
- hsa-miR-519c-3p
- hsa-miR-302c-3p
- hsa-miR-548ah-5p
- hsa-miR-372-3p
- hsa-miR-373-3p
- hsa-miR-4513
- hsa-miR-6759-3p
